Organism: Homo sapiens
Source: DisGeNET, all sources
Class: Disease or Syndrome

Score 0.1 to 0.3 (2):
- AFP (alpha fetoprotein)
- PAPPA (pappalysin 1)

Score below 0.1, mostly text-mined (45):
BCL2, IGH, BCL6, ADAM12, MALT1, AFA, ANPEP, BIRC3, APOA1, APOE, CD38, CDC25C, CGA, CGB3, DCC, FPR1, FUT1, GH1, GHR, HTC2, IGHG3, KCNMA1, CD200, MTHFR, MYC,
NEUROD2, NOTCH1, PAEP, SERPINB2, PGF, SERPINB5, RPL17, TERC, TP53, TTC3, ZFY, VAPA, CKAP2, LGALS13, CHD7, CNDP2, RETN, CGB5, CGB8, APCDD1

Disease: Complete trisomy 18 syndrome
UMLS: C0152096
